HOXC8 (homeobox C8)
Homo sapiens, ChEA3 tissue library, innate immunity

Content: genes co-expressed with the factor in samples of this tissue

Co-expressed genes (300):
PITX2 KRT8 KRT18 TYRP1 PAPPA TAGLN DSC3 HAND1 HOXB9 TEK ARSI NID2 GPR87 GDF6 FOXC2 ACTA2 HSPB8 TRABD2B BNC1 NPNT NKX2-5 NPPB GATA4 LRRN4 KRT19
GKN1 NNMT KRT7 HAPLN1 HMGA2 MYL7 PRSS35 JPH2 PEAR1 BDKRB1 GDF2 ACTG2 CNN1 MYOCD LUM TSPAN8 CCN1 CPZ ADAMTS19 EGFLAM GATA6 PHLDB2 CPA4 ACTC1 PXDN
TMEM200A LMCD1 KDR FOXL1 SERPINH1 LOX HOXD10 FRMD6 WNT2 DSP MFGE8 SLCO2A1 TFPI2 TBX3 FSHR ADAMTS12 FDCSP ITGA1 MYRF KDELR3 ADGRL4 CCN4 GPX8 KISS1 SLC22A3
COLEC10 ADGRG6 RGS5 FBLIM1 DKK1 CREB3L1 CHSY3 SOD3 IGF2 AQP1 DLC1 COL18A1 MAB21L2 HOXC6 CCN2 CDH11 HOXD9 AADAC IGFBP7 NTF3 SSTR1 FKBP10 HOXC9 CTHRC1 GPC6
SERPINE1 CHRM2 TCIM PARVA SOX17 RSPO3 EVA1A ITGA2 TBX2 MAGEA2B TPM1 MYOZ2 MYL9 CCDC80 NPY MYL3 AC004231.7 MAGEA2 ADAMTS1 BMP4 PTHLH VTN VEGFC MFAP2 NRK
TRIM55 ANXA8 AJUBA AFAP1L2 ANXA10 MSRB3 NGF ZSWIM5P3 CRLS1 EGFL6 SPRR2F SERTM2 IL33 IL11 KRT8P8 ODAM ANKRD1 SYDE1 ADAMTS9 LAYN POSTN THSD1 FBLN2 MEST CALD1
SCARF2 LCN1 OR51B4 LAMB1 ROR2 MYH6 CD248 EFEMP2 RGS4 LOXL2 ARSJ MFAP5 FOXD1 CAVIN1 HAND2 OSMR TGFB1I1 MYCT1 MXRA8 IP6K3 RP11-411G2.1 PENK BDNF KRTAP2-3 SRPX2
RPL29P19 TPM2 PRSS23 FLT1 RP11-415I12.2 RP11-468N14.7 CDH5 HEG1 LRIG3 TEAD3 BMP2 HOXD13 PRKCA TMPRSS11E STC2 ITGA11 ITGB1 ERRFI1 SACK1B SYNPO SLC7A4 FSTL1 SHC1 TTC4P1 LMO7
RAB27B FERMT2 AMOTL2 TM6SF2 THY1 MAGEA3 GPR176 F2RL2 OR10Y1P SH2D4A LAMC2 HSPG2 TBX18 IKBIP PHOX2A CPA1 FKBP14 BGN MGARP BMPER LOXL1 EDNRA SLC7A2 RSPO4 MCAM
TMEM98 BMP10 CFH IGF2BP1 PLOD2 RP11-495P10.9 IL6ST CACNG6 LMOD1 NUAK1 MEDAG LIMS4 PLN UBD RP11-1059L18.1 OR2I1 FILIP1L GJA1 IL32 COL15A1 SERPINE3 HOXB6 P3H3 MT1B TBX15
CKAP4 KIRREL1 HOXD11 OBP2A BOK TOM1L1 SEMA4C SOWAHB PRDX6 RP11-468N14.6 NTS PDGFRB MMP28 DSTN GULP1 FGFR2 ODAPH LRRC4 GNG11 TMIGD3 CFL2 S100A16 NTF4 FLNC FSTL3
ST6GALNAC5 DCBLD2 ARF4 MCFD2 GALNT10 COL3A1 DCBLD1 ITGB6 CLDN6 RP11-359E7.3 FBN1 RP11-27G13.4 PAWR KDELR2 LURAP1L EDIL3 LINGO2 RP11-64D22.5 DSG2 JPH1 SULF1 TEAD2 LAMC1 FHL2 S100B
